Disease: extrahepatic bile duct carcinoma
Species: Homo sapiens
Database: Rat Genome Database disease ontology annotations
Description: A cholangiocarcinoma that arises from the extrahepatic bile ducts.
Identifier: DOID:4682
Synonyms: carcinoma of extrahepatic bile duct; extrahepatic bile duct cancer
Parent terms: is a cholangiocarcinoma
Child terms with annotated genes: extrahepatic bile duct adenocarcinoma (4)
Evidence codes: IEP expression pattern

Genes annotated directly (1):
- XPO1 (exportin 1): disease progression, IEP PMID:27279267

Further genes annotated to more specific terms (4):
BAP1, SLC7A5, PBRM1, RAC1
